Gene list: KLRC3
Species: Homo sapiens
Database: Harmonizome dataset Pathway Commons Protein-Protein Interactions
Description: killer cell lectin-like receptor subfamily C, member 3. Natural killer (NK) cells are lymphocytes that can mediate lysis of certain tumor cells and virus-infected cells without previous activation. They can also regulate specific humoral and cell-mediated immunity. NK cells preferentially express several calcium-dependent (C-type) lectins, which have been implicated in the regulation of NK cell function. KLRC3 is a member of the NKG2 group which are expressed primarily in natural killer (NK) cells and encodes a family of transmembrane proteins characterized by a type II membrane orientation (extracellular C terminus) and the presence of a C-type lectin domain. The NKG2 gene family is located within the NK complex, a region that contains several C-type lectin genes preferentially expressed on NK cells. Alternative splicing results in multiple transcript variants encoding different isoforms. [provided by RefSeq, Jul 2008] (NCBI Entrez Gene Database, 3823)
Link: http://www.ncbi.nlm.nih.gov/gene/3823
Set type: interacting protein
Association: protein-protein associations from low-throughput or high-throughput protein-protein interaction data
Measurement: association by data aggregation

Genes (2):
TYROBP, KLRD1
